Organism: Saccharomyces cerevisiae S288C
Source: Saccharomyces Genome Database phenotype annotations

Genes whose perturbation gives this phenotype (9):
- MCD1 (kleisin alpha): overexpression, classical genetics, decrease in mini-chromosome loss relative to wt, using a single-cell quantitative chromosome transmi PMID:25823586
- MSH2 (mismatch repair ATPase MSH2): null, classical genetics, decreased rate of gross chromosomal rearrangements induced by repetitive DNA tracts PMID:18833189; reduction of function, classical genetics, decreased rate of gross chromosomal rearrangements induced by repetitive DNA tracts PMID:18833189
- MSH6 (mismatch repair ATPase MSH6): null, classical genetics, decreased rate of gross chromosomal rearrangements induced by repetitive DNA tracts PMID:18833189
- ZDS2 (Zds2p): null, classical genetics, percent of cells containing short (10-15 kb) linear centromeric plasmids (short YACs) is increased r PMID:10398844; overexpression, classical genetics, decreased rate of loss for short (10-15 kb) linear centromeric plasmids (short YACs) and decreased n PMID:10398844
- NPL3 (mRNA-binding protein NPL3): overexpression, classical genetics, continuous decrease in mini-chromosome loss relative to wt with increasing copy number from 1-3 copi PMID:25823586
- PMS1 (ATP-binding mismatch repair protein): null, classical genetics, decreased rate of gross chromosomal rearrangements induced by repetitive DNA tracts PMID:18833189; reduction of function, classical genetics, decreased rate of gross chromosomal rearrangements induced by repetitive DNA tracts PMID:18833189
- ZDS1 (Zds1p): null, classical genetics, percent of cells containing short (10-15 kb) linear centromeric plasmids (short YACs) is increased r PMID:10398844; overexpression, classical genetics, decreased rate of loss for short (10-15 kb) linear centromeric plasmids (short YACs) and decreased n PMID:10398844
- MSH3 (mismatch repair protein MSH3): null, classical genetics, decreased rate of gross chromosomal rearrangements induced by repetitive DNA tracts PMID:18833189
- MLH1 (mismatch repair ATPase MLH1): null, classical genetics, decreased rate of gross chromosomal rearrangements induced by repetitive DNA tracts PMID:18833189

Further genes annotated to more specific terms (2):
ZWF1 ADH6

Phenotype: chromosome/plasmid maintenance: increased
The stable maintenance of chromosomes or plasmids.
Child terms with annotated genes: chromosome/plasmid maintenance: increased (5-hydroxymethylfurfural) (2)
